Organism: Homo sapiens
Source: Enrichr library Rummagene signatures
Set type: gene sets mined from supplementary tables of open-access papers
Resource: https://rummagene.com/

Labelled up (320):
PRH2, ELOVL1, GOLGA7B, PRELP, TNFSF13B, BAMBI, HOXA13, ACE, CYB5A, MYZAP, CABCOCO1, ESM1, PEDS1-UBE2V1, IFITM5, ARID5B, TMEM204, ZFP30, ANKRD12, ENDOD1, STBD1, NDRG2, NEDD9, MUC6, SMAD6, GXYLT2,
CCDC116, ERN1, CYP2D6, FAM89A, SLC40A1, SETD7, TG, SCX, ARHGAP27, TMEM229A, GPR83, SFT2D2, PCDHGB7, AGER, HYI, ATF7IP2, CCDC125, PRKD1, CTSO, HHAT, PDGFRA, GATA6, WFIKKN1, PACRG, FBN2,
MSS51, KCNQ5, PPP1R3D, IRF8, GADD45A, RTL5, PCDHB9, INPP4B, DRC5, BTBD18, H4C14, APOBEC3B, NUDT19, TIPARP, COL6A3, TBX2, PITX2, CDK15, MXD1, OVOL1, MASP2, MVK, APOBEC3D, SYT7, PTPRU,
ZNF641, HMBOX1, BMP7, H4C12, TMEM100, NTF3, ZPLD1, MTSS2, H4C8, GPER1, OVGP1, H4C5, H4C11, ZFYVE16, PRTG, ABCA4, CHAD, CCDC92, SACK1B, HAND2, SPOCK3, SATB2, H4C13, MROH7, LNPEP,
TMEM54, AP5B1, ST3GAL1, GPR161, H4C3, TMEM50B, BHLHE40, PCDHB10, DLX6, SLC16A13, ARSI, BGLAP, CCDC57, PRB4, GRINA, SDR9C7, ZBTB5, CLEC4A, DGKD, HLA-DRA, PAQR8, PNPLA7, H4C15, LYPD6B, EMILIN1,
PRPH, EXPH5, FGL2, NPFF, CLIC5, UNC5C, RHBDL1, DUSP8, KCNG1, RAI1, CAMK2A, IL3RA, VAMP5, CRB2, FOXP2, SEC31B, H4C9, SLC22A23, ADGRE5, SLK, GPR17, AGT, SMAD7, APOBEC3F, UCP1,
SLCO6A1, PRH1, GATA3, EFEMP2, RUNX1, RNASE4, PRB1, FBRSL1, FBXL17, TSSK3, HGSNAT, HAPLN1, CTSZ, CFAP45, PHYKPL, SERPINB8, RBM44, DIO2, COL9A3, ZNF385A, GTF2A1L, SLC25A52, DLX2, CD163, FPGT-TNNI3K,
EFNA1, ABCA12, SLC26A4, LSS, REM2, TMC6, CHRM2, PRB3, MSX2, LDLR, DDHD2, ID1, LRP10, FNDC9, GCOM1, SLFN5, CSRNP1, PCYT2, B4GALT1, APOBEC3H, PTH1R, CASP6, AQP1, ISL1, TGFBI,
HAS2, ENDOU, REP15, ACSS2, POGLUT3, CUBN, H4C16, FBRS, FBXW10, CEP89, ARHGAP29, DLX5, RNASE1, PMFBP1, MSH4, TMEM120A, COMMD3, GDNF, FKBP9, SNAP25, POLR2M, DIO3, ADGRE2, SACK1F, H4C6,
GFOD2, CSAD, KANK4, STARD4, DHRS7, TMED7, SNX32, LOXL4, LRRC24, GPR84, GREB1L, INSL3, EDAR, PRB2, NRP1, FBXW10B, CHRD, ST6GAL2, ID2, ZFPM2, GLCE, ZNF436, APOBEC3G, GOPC, H4C2,
RANBP2, CHMP4C, RBM20, TMED7-TICAM2, SMPD1, TTLL3, SYNE3, PGGHG, TNNI3K, PSD4, LBX2, TRPS1, H4C1, LPAR5, CYP2D7, WNT11, IFITM10, ARL10, MRC2, LRRC19, TPPP2, SLC44A5, MICALL1, SERTAD2, ZNF703,
VAMP8, IRGQ, RAB9B, SLC25A51, WIPF1, MLLT11, SHROOM4, NAV2, MTSS1, IL1R1, CNR1, NUDT4, IL17C, ATF3, MROH8, SPON1, HPSE2, GRM7, IQCN, H4C4, CHKA, ADCK5, CD37, KCNJ8, RCAN3,
CD79A, SLC25A45, SLC11A1, FGF18, PEDS1, PPP1R27, HAND1, JUND, MGLL, MMP14, SREBF1, AMOT, PDE4D, IZUMO1, DOK4, RENBP, AJM1, ADRA1B, ARID3A, KIF26B

Gene set: PMC5259899-13287 2016 455 MOESM2 ESM.xlsx-Up-regulated-Unnamed 3
Study: PMC5259899
